PRPF4 (Homo sapiens): relations recorded in curated interaction databases

PRPF4 interacts with ABT1 (IntAct/BioGRID) [PMID 26496610]; ACBD5 (IntAct/BioGRID) [PMID 26496610]; ACTC1 (BioGRID) [PMID 30890647]; ADRM1 (BioGRID) [PMID 35831314]; AGAP1 (IntAct/BioGRID) [PMID 26496610]; AKAP7 (BioGRID) [PMID 33961781]; ALYREF (IntAct/BioGRID) [PMID 27173435]; APP (BioGRID) [PMID 21832049]; ARRB1 (BioGRID) [PMID 17620599]; ARRB2 (BioGRID) [PMID 17620599]; ASPM (BioGRID) [PMID 33961781]; ATP5MF (IntAct/BioGRID/HPRD) [PMID 16169070]; BIRC3 (BioGRID) [PMID 30948266]; BMI1 (IntAct) [PMID 34316702]; BRD2 (BioGRID) [PMID 31753913]; BRD4 (BioGRID) [PMID 32416067]; BRF1 (BioGRID) [PMID 30413534]; CAND1 (IntAct/BioGRID) [PMID 21145461]; CCNF (BioGRID) [PMID 33729478]; CCNT1 (IntAct/BioGRID) [PMID 24981860]; CCT2 (IntAct/BioGRID) [PMID 26496610]; CCT3 (IntAct/BioGRID) [PMID 26496610]; CCT4 (IntAct/BioGRID) [PMID 26496610]; CCT5 (IntAct/BioGRID) [PMID 26496610]; CCT6A (IntAct/BioGRID) [PMID 26496610].
PRPF4 interacts with CCT7 (IntAct/BioGRID) [PMID 26496610]; CCT8 (IntAct/BioGRID) [PMID 26496610]; CD2BP2 (BioGRID) [PMID 28561026, 35271311, 35831314]; CDC37 (IntAct/BioGRID) [PMID 26496610]; CDK12 (BioGRID) [PMID 22939629]; CENATAC (IntAct/BioGRID) [PMID 26496610, 26627737]; CEP250 (BioGRID) [PMID 23443559]; CERK (IntAct/BioGRID) [PMID 26496610]; CFTR (IntAct) [PMID 36012204]; CHCHD2 (IntAct/BioGRID) [PMID 27173435]; CHD3 (BioGRID) [PMID 28977666]; CHD4 (BioGRID) [PMID 28977666]; CIT (BioGRID) [PMID 31586073]; CLK1 (HPRD) [PMID 11418604]; CLK2 (IntAct/BioGRID) [PMID 32707033]; CLUH (BioGRID) [PMID 35831314]; COIL (BioGRID) [PMID 33961781, 34079125]; COPS5 (IntAct/BioGRID) [PMID 26496610]; CPSF1 (BioGRID) [PMID 29395067]; CPSF6 (BioGRID) [PMID 35271311]; CSNK1E (BioGRID) [PMID 24981860]; CSNK2A2 (IntAct/BioGRID) [PMID 32707033]; CUL3 (IntAct/BioGRID) [PMID 21145461]; CUL7 (BioGRID) [PMID 31343991]; DDB1 (BioGRID) [PMID 35831314].
PRPF4 interacts with DDRGK1 (BioGRID) [PMID 32807901]; DDX21 (BioGRID) [PMID 35271311]; DDX23 (IntAct/BioGRID) [PMID 19615732, 26344197, 26496610, 28514442, 33961781]; DDX39B (BioGRID) [PMID 35271311]; DGCR8 (BioGRID) [PMID 22939629]; DHX15 (BioGRID) [PMID 26344197]; DHX33 (IntAct/BioGRID) [PMID 26496610]; DHX37 (BioGRID) [PMID 26344197]; DOT1L (BioGRID) [PMID 35850772]; DPH1 (IntAct/BioGRID) [PMID 26496610]; E2F4 (BioGRID) [PMID 35253629]; EAPP (BioGRID) [PMID 35831314]; EFTUD2 (BioGRID) [PMID 26344197, 28515276, 35271311, 35831314]; ELOA (BioGRID) [PMID 24981860]; ENAH (IntAct/BioGRID) [PMID 26496610]; EPS15L1 (BioGRID) [PMID 22863883]; ERCC6 (BioGRID) [PMID 26030138]; ERGIC1 (IntAct/BioGRID) [PMID 26496610]; ESR1 (BioGRID) [PMID 33731348]; ESR2 (BioGRID) [PMID 29509190]; FAU (IntAct/BioGRID) [PMID 27173435]; FKBP15 (IntAct/BioGRID) [PMID 26496610]; FN1 (IntAct/BioGRID) [PMID 19738201]; FOCAD (BioGRID) [PMID 33961781]; FRK (IntAct/BioGRID) [PMID 32707033].
PRPF4 interacts with FSCN1 (BioGRID) [PMID 31298480]; FZR1 (BioGRID) [PMID 33306668]; GBF1 (BioGRID) [PMID 31519766]; GNS (BioGRID) [PMID 35831314]; GPHN (IntAct/BioGRID) [PMID 19615732, 26496610, 28514442, 33961781]; GPKOW (IntAct/BioGRID) [PMID 22365833]; GRK2 (IntAct/BioGRID) [PMID 26496610]; H2BC10 (BioGRID) [PMID 34079125]; H2BC4 (BioGRID) [PMID 34079125]; H2BC6 (BioGRID) [PMID 34079125]; H2BC7 (BioGRID) [PMID 34079125]; H2BC8 (BioGRID) [PMID 34079125]; H3C1 (BioGRID) [PMID 26527279]; H3C10 (BioGRID) [PMID 26527279]; H3C11 (BioGRID) [PMID 26527279]; H3C12 (BioGRID) [PMID 26527279]; H3C2 (BioGRID) [PMID 26527279]; H3C3 (BioGRID) [PMID 26527279]; H3C4 (BioGRID) [PMID 26527279]; H3C6 (BioGRID) [PMID 26527279]; H3C7 (BioGRID) [PMID 26527279]; H3C8 (BioGRID) [PMID 26527279]; H4C1 (BioGRID) [PMID 30804502]; H4C11 (BioGRID) [PMID 30804502]; H4C12 (BioGRID) [PMID 30804502].
PRPF4 interacts with H4C13 (BioGRID) [PMID 30804502]; H4C14 (BioGRID) [PMID 30804502]; H4C15 (BioGRID) [PMID 30804502]; H4C16 (BioGRID) [PMID 30804502]; H4C2 (BioGRID) [PMID 30804502]; H4C3 (BioGRID) [PMID 30804502]; H4C4 (BioGRID) [PMID 30804502]; H4C5 (BioGRID) [PMID 30804502]; H4C6 (BioGRID) [PMID 30804502]; H4C8 (BioGRID) [PMID 30804502]; H4C9 (BioGRID) [PMID 30804502]; HDAC2 (BioGRID) [PMID 35831314]; HEXIM1 (BioGRID) [PMID 29845934]; HNF4A (BIND) [PMID 14988562]; HNRNPA1 (BioGRID) [PMID 22446626]; HNRNPU (BioGRID) [PMID 22939629]; HSPA5 (BioGRID) [PMID 35831314]; HSPA8 (BioGRID) [PMID 35831314]; ILKAP (IntAct/BioGRID) [PMID 27880917]; JUN (IntAct) [PMID 25609649]; KDM5B (IntAct/BioGRID) [PMID 19615732]; KIF14 (BioGRID) [PMID 31586073]; KIF20A (BioGRID) [PMID 31586073]; KIF5B (BioGRID) [PMID 35831314]; KIFAP3 (IntAct/BioGRID) [PMID 26496610].
PRPF4 interacts with KNOP1 (BioGRID) [PMID 24981860]; LARP7 (BioGRID) [PMID 29845934]; LGALS3BP (IntAct/BioGRID) [PMID 26496610]; LIFR (IntAct/BioGRID) [PMID 26496610]; LRPPRC (BioGRID) [PMID 35831314]; LSM1 (BioGRID) [PMID 22939629]; LSM2 (IntAct/BioGRID) [PMID 19615732, 29395067, 33961781]; LSM3 (BioGRID) [PMID 33961781]; LSM4 (IntAct/BioGRID) [PMID 19615732, 27173435, 28514442, 29395067, 33961781]; LSM5 (IntAct/BioGRID) [PMID 28514442, 33961781]; LSM6 (IntAct/BioGRID) [PMID 19615732, 27173435, 28514442, 33961781]; LSM7 (IntAct/BioGRID) [PMID 19615732, 33961781]; LSM8 (IntAct/BioGRID) [PMID 19615732, 27173435, 28514442, 33961781]; LTA4H (BioGRID) [PMID 26344197]; LYN (IntAct/BioGRID) [PMID 31980649]; MAFB (BioGRID) [PMID 31822558]; MAP4 (BioGRID) [PMID 35831314]; MAP4K2 (BioGRID) [PMID 32640226]; MAPK8 (IntAct/BioGRID) [PMID 32707033]; MAPT (IntAct) [PMID 26269332]; MAX (BIND) [PMID 12808131]; MEN1 (BioGRID) [PMID 35850772]; MEPCE (IntAct/BioGRID) [PMID 17643375, 19615732, 29845934, 33961781]; METTL18 (BioGRID) [PMID 23349634]; MGMT (BioGRID) [PMID 16226712].
PRPF4 interacts with MIR3654 (BioGRID) [PMID 26496610]; MTMR6 (BioGRID) [PMID 33961781]; MYC (BioGRID) [PMID 30415952]; MYH9 (BioGRID) [PMID 35831314]; N4BP2L2 (IntAct/BioGRID) [PMID 19615732, 28514442, 33961781]; NARF (IntAct/BioGRID) [PMID 26496610]; NCBP3 (IntAct) [PMID 32960270]; NFKBIE (IntAct/BioGRID) [PMID 26496610]; NOS1AP (IntAct/BioGRID) [PMID 26496610]; NR2C2 (BioGRID) [PMID 30463901]; NTRK1 (BioGRID) [PMID 25921289]; NUAK1 (IntAct/BioGRID) [PMID 32707033]; NUPR1 (BioGRID) [PMID 32780723]; OBSL1 (BioGRID) [PMID 24711643]; OLA1 (IntAct/BioGRID) [PMID 27173435]; OTUD4 (IntAct/BioGRID) [PMID 26496610]; PARK7 (IntAct/BioGRID) [PMID 29128334]; PATL1 (BioGRID) [PMID 22939629, 29395067]; PCBP1 (BioGRID) [PMID 27684187]; PFDN1 (IntAct/BioGRID) [PMID 19615732]; PFDN4 (IntAct/BioGRID) [PMID 19615732]; PFDN5 (IntAct/BioGRID) [PMID 19615732]; PFDN6 (IntAct/BioGRID) [PMID 19615732]; PIP4K2A (BioGRID) [PMID 24981860]; PLEKHA4 (BioGRID) [PMID 31091453].
PRPF4 interacts with PLRG1 (BioGRID) [PMID 22939629]; PML (BioGRID) [PMID 34795231]; POP4 (IntAct/BioGRID) [PMID 26496610]; PPIH (BIND/IntAct/BioGRID) [PMID 12875835, 12907720, 16723661, 19615732, 22365833, 22939629 and 4 more]; PRICKLE3 (IntAct/BioGRID) [PMID 26496610]; PRKN (BioGRID) [PMID 35256949, 35509820]; PRMT1 (BioGRID) [PMID 35831314]; PRMT5 (BioGRID) [PMID 35831314]; PRP4K (IntAct/BioGRID) [PMID 19615732, 23602568, 35271311]; PRPF19 (BioGRID) [PMID 22939629, 26344197]; PRPF3 (IntAct/BioGRID) [PMID 16723661, 19615732, 22939629, 24981860, 26344197, 26496610 and 3 more]; PRPF31 (IntAct/BioGRID) [PMID 16723661, 19615732, 26344197, 26496610, 28514442, 33961781 and 1 more]; PRPF6 (IntAct/BioGRID) [PMID 19615732, 26344197, 26496610, 28514442, 33961781]; PRPF8 (IntAct/BioGRID) [PMID 19615732, 26344197, 26496610, 28515276, 34079125, 35271311 and 1 more]; PSMA1 (BioGRID) [PMID 35831314]; PSMA7 (BioGRID) [PMID 35831314]; PSMB6 (BioGRID) [PMID 35831314]; PSMB7 (BioGRID) [PMID 35831314]; PSMD2 (BioGRID) [PMID 35831314]; PSMD3 (BioGRID) [PMID 35831314]; PTGR2 (BioGRID) [PMID 26496610]; PYHIN1 (BioGRID) [PMID 28077445]; RAD18 (BioGRID) [PMID 31076518]; RBM39 (BioGRID) [PMID 28302793, 35271311]; RBM42 (IntAct/BioGRID) [PMID 19615732, 35271311].
PRPF4 interacts with RBMXL1 (BioGRID) [PMID 33961781]; RC3H2 (BioGRID) [PMID 30209976]; RECQL4 (BioGRID) [PMID 29229926]; RIOK1 (BioGRID) [PMID 21081503]; RNF157 (BioGRID) [PMID 28655764]; RNH1 (IntAct/BioGRID) [PMID 27173435, 35831314]; RNPS1 (IntAct) [PMID 17353931]; RNU4ATAC (BioGRID) [PMID 11971955]; RNU6ATAC (BioGRID) [PMID 11971955]; RO60 (BioGRID) [PMID 35831314]; RPL26L1 (IntAct/BioGRID) [PMID 27173435]; RPL32 (IntAct/BioGRID) [PMID 27173435]; RPS10 (BioGRID) [PMID 22939629, 35831314]; RPS16 (BioGRID) [PMID 35271311]; RPS19 (BioGRID) [PMID 26344197]; RTN4 (BioGRID) [PMID 35831314]; RUVBL1 (BioGRID) [PMID 35831314]; RUVBL2 (BioGRID) [PMID 35831314]; SART1 (IntAct/BioGRID) [PMID 11350945, 19615732, 26344197, 26496610]; SART3 (IntAct/BioGRID) [PMID 15452143, 19615732, 26496610, 27173435, 28514442, 33961781 and 1 more]; SASS6 (IntAct/BioGRID) [PMID 26496610]; SF3A1 (BioGRID) [PMID 26344197, 35271311]; SF3A2 (BioGRID) [PMID 26344197]; SF3A3 (BioGRID) [PMID 26344197]; SF3B1 (BioGRID) [PMID 26344197, 35271311].
PRPF4 interacts with SF3B3 (BioGRID) [PMID 26344197]; SLFN11 (BioGRID) [PMID 33536335]; SLX4 (BioGRID) [PMID 37071664]; SMARCA5 (BioGRID) [PMID 35831314]; SNIP1 (BioGRID) [PMID 30404004]; SNRNP200 (IntAct/BioGRID) [PMID 26344197, 26496610, 28514442, 35831314]; SNRNP27 (IntAct/BioGRID) [PMID 19615732]; SNRNP40 (IntAct/BioGRID) [PMID 19615732, 28514442, 33961781, 35271311, 37689310]; SNRNP70 (BioGRID) [PMID 29802200]; SNRPA (BioGRID) [PMID 35271311]; SNRPA1 (BioGRID) [PMID 22939629]; SNRPB (BioGRID) [PMID 33961781, 35271311]; SNRPB2 (BioGRID) [PMID 22939629]; SNRPC (BioGRID) [PMID 35271311]; SNRPD2 (IntAct/BioGRID) [PMID 28514442, 33961781, 35271311]; SNRPD3 (BioGRID) [PMID 33961781]; SNRPE (IntAct/BioGRID) [PMID 28514442, 33961781]; SNRPF (IntAct/BioGRID) [PMID 28514442, 33961781, 35271311]; SNRPG (BioGRID) [PMID 28514442, 33961781]; SNRPGP15 (IntAct) [PMID 28514442]; SNRPN (IntAct/BioGRID) [PMID 28514442, 33961781]; SNU13 (IntAct/BioGRID) [PMID 16723661, 22863883, 26344197, 26496610, 28514442, 33961781]; SNW1 (BioGRID) [PMID 26344197]; SOX2 (IntAct/BioGRID) [PMID 23667531]; SPAG9 (BioGRID) [PMID 35831314].
PRPF4 interacts with SPOUT1 (BioGRID) [PMID 24981860]; SRPK1 (IntAct/BioGRID) [PMID 32707033]; SRPK2 (IntAct/BioGRID) [PMID 32707033]; SRSF1 (BioGRID/HPRD) [PMID 11418604, 15452250]; SSRP1 (BioGRID) [PMID 35271311]; STIP1 (BioGRID) [PMID 33239621]; SYNE1 (BioGRID) [PMID 26496610]; SYNE2 (IntAct/BioGRID) [PMID 26496610]; TACO1 (BioGRID) [PMID 24981860]; TAF1 (BIND) [PMID 12808131]; TAF6 (BioGRID) [PMID 35831314]; TCP1 (IntAct/BioGRID) [PMID 26496610]; TFIP11 (BioGRID) [PMID 26344197]; TGFBR1 (BIND) [PMID 15761153]; TIPARP (BioGRID) [PMID 35439318]; TMOD3 (IntAct/BioGRID) [PMID 28514442, 33961781]; TOE1 (IntAct/BioGRID) [PMID 26496610]; TOP1 (BioGRID) [PMID 35271311]; TRADD (IntAct/BioGRID) [PMID 30561431]; TRIM28 (BioGRID) [PMID 29955894]; TRIM67 (BioGRID) [PMID 36215168]; TSR1 (BioGRID) [PMID 35831314]; TUBGCP2 (BioGRID) [PMID 23443559]; TUT1 (IntAct/BioGRID) [PMID 19615732, 26496610, 28514442, 33961781]; TXNDC5 (BioGRID) [PMID 22939629].
PRPF4 interacts with TXNL4A (IntAct/BioGRID) [PMID 19615732]; U2AF1 (IntAct/BioGRID) [PMID 22365833]; U2AF2 (BioGRID) [PMID 35271311, 35831314]; UBC (BioGRID) [PMID 16196087]; USP15 (IntAct/BioGRID) [PMID 19615732, 28276505]; USP39 (IntAct/BioGRID) [PMID 19615732, 26496610]; USP4 (IntAct/BioGRID) [PMID 19615732, 33961781]; VBP1 (IntAct/BioGRID) [PMID 19615732]; VCP (BioGRID) [PMID 23443559]; WBP4 (IntAct/BioGRID) [PMID 16055720, 33961781]; WDR5 (BioGRID) [PMID 33022573]; WDR54 (BioGRID) [PMID 33961781]; WRAP53 (BioGRID) [PMID 22939629]; XPO1 (BioGRID) [PMID 26673895]; YWHAQ (BioGRID) [PMID 35831314]; ZC3H18 (BioGRID) [PMID 29298432]; ZGPAT (IntAct/BioGRID) [PMID 24981860, 26496610, 28514442, 28878014, 33961781]; ZRANB1 (BioGRID) [PMID 35944360].
PRPF4 is in a complex with ACIN1 (CORUM) [PMID 12226669]; ALYREF (CORUM) [PMID 12226669]; AQR (CORUM) [PMID 12226669]; BCAS2 (CORUM) [PMID 12226669]; BUD13 (CORUM) [PMID 12226669]; BUD31 (CORUM) [PMID 12226669]; CACTIN (CORUM) [PMID 12226669]; CD2BP2 (CORUM) [PMID 12226669]; CDC40 (CORUM) [PMID 12226669]; CDC5L (CORUM) [PMID 12226669]; CDK12 (CORUM) [PMID 12226669]; CFAP20 (CORUM) [PMID 12226669]; CIRBP (CORUM) [PMID 12226669]; CPSF6 (CORUM) [PMID 12226669]; CRNKL1 (CORUM) [PMID 12226669]; CTNNBL1 (CORUM) [PMID 12226669]; CWC15 (CORUM) [PMID 12226669]; CWC22 (CORUM) [PMID 12226669]; DDX17 (CORUM) [PMID 12226669]; DDX23 (IntAct/CORUM) [PMID 12226669, 14681455, 26912367, 30765414, 30975767]; DDX39B (CORUM) [PMID 12226669]; DDX3X (CORUM) [PMID 12226669]; DDX41 (CORUM) [PMID 12226669]; DDX46 (CORUM) [PMID 12226669]; DDX5 (CORUM) [PMID 12226669].
PRPF4 is in a complex with DHX15 (CORUM) [PMID 12226669]; DHX16 (CORUM) [PMID 12226669]; DHX38 (CORUM) [PMID 12226669]; DHX8 (CORUM) [PMID 12226669]; DHX9 (CORUM) [PMID 12226669]; DNAJC8 (CORUM) [PMID 12226669]; EFTUD2 (IntAct/CORUM) [PMID 12226669, 14681455, 26912367, 30765414, 30975767]; EIF4A3 (CORUM) [PMID 12226669]; ESS2 (CORUM) [PMID 12226669]; HTATSF1 (CORUM) [PMID 12226669]; IGF2BP3 (CORUM) [PMID 12226669]; IK (CORUM) [PMID 12226669]; ISY1 (CORUM) [PMID 12226669]; LSM2 (IntAct/CORUM) [PMID 12226669, 14681455, 26912367, 30765414, 30975767]; LSM3 (IntAct/CORUM) [PMID 12226669, 14681455, 26912367, 30765414, 30975767]; LSM4 (IntAct/CORUM) [PMID 12226669, 14681455, 26912367, 30765414, 30975767]; LSM5 (IntAct) [PMID 14681455, 26912367, 30765414, 30975767]; LSM6 (IntAct/CORUM) [PMID 12226669, 14681455, 26912367, 30765414, 30975767]; LSM7 (IntAct/CORUM) [PMID 12226669, 14681455, 26912367, 30765414, 30975767]; LSM8 (IntAct) [PMID 14681455, 26912367, 30765414, 30975767]; LUC7L3 (CORUM) [PMID 12226669]; MAGOH (CORUM) [PMID 12226669]; MFAP1 (CORUM) [PMID 12226669]; MOV10 (CORUM) [PMID 12226669]; MTREX (CORUM) [PMID 12226669].
PRPF4 is in a complex with NCBP1 (CORUM) [PMID 12226669]; NCBP2 (CORUM) [PMID 12226669]; NUDT21 (CORUM) [PMID 12226669]; PABPC1 (CORUM) [PMID 12226669]; PAXBP1 (CORUM) [PMID 12226669]; PLRG1 (CORUM) [PMID 12226669]; PPIE (CORUM) [PMID 12226669]; PPIH (CORUM) [PMID 12226669]; PPIL1 (CORUM) [PMID 12226669]; PPIL2 (CORUM) [PMID 12226669]; PPIL3 (CORUM) [PMID 12226669]; PPM1G (CORUM) [PMID 12226669]; PPWD1 (CORUM) [PMID 12226669]; PRP4K (CORUM) [PMID 12226669]; PRPF18 (CORUM) [PMID 12226669]; PRPF19 (CORUM) [PMID 12226669]; PRPF3 (CORUM) [PMID 12226669]; PRPF31 (IntAct/CORUM) [PMID 12226669, 14681455, 26912367, 30765414, 30975767]; PRPF40A (CORUM) [PMID 12226669]; PRPF6 (IntAct/CORUM) [PMID 12226669, 14681455, 26912367, 30765414, 30975767]; PRPF8 (IntAct/CORUM) [PMID 12226669, 14681455, 26912367, 30765414, 30975767]; PUF60 (CORUM) [PMID 12226669]; RBM15 (CORUM) [PMID 12226669]; RBM17 (CORUM) [PMID 12226669]; RBM22 (CORUM) [PMID 12226669].
PRPF4 is in a complex with RBM25 (CORUM) [PMID 12226669]; RBM39 (CORUM) [PMID 12226669]; RBM42 (IntAct) [PMID 14681455, 26912367, 30765414, 30975767]; RBM8A (CORUM) [PMID 12226669]; RNPS1 (CORUM) [PMID 12226669]; SART1 (IntAct/CORUM) [PMID 12226669, 14681455, 26912367, 30765414, 30975767]; SF1 (CORUM) [PMID 12226669]; SF3A1 (CORUM) [PMID 12226669]; SF3A2 (CORUM) [PMID 12226669]; SF3A3 (CORUM) [PMID 12226669]; SF3B1 (CORUM) [PMID 12226669]; SF3B2 (CORUM) [PMID 12226669]; SF3B3 (CORUM) [PMID 12226669]; SF3B4 (CORUM) [PMID 12226669]; SF3B6 (CORUM) [PMID 12226669]; SLU7 (CORUM) [PMID 12226669]; SMNDC1 (CORUM) [PMID 12226669]; SMU1 (CORUM) [PMID 12226669]; SNRNP200 (IntAct/CORUM) [PMID 12226669, 14681455, 26912367, 30765414, 30975767]; SNRNP27 (IntAct/CORUM) [PMID 12226669, 14681455, 26912367, 30765414, 30975767]; SNRNP40 (IntAct/CORUM) [PMID 12226669, 14681455, 26912367, 30765414, 30975767]; SNRNP70 (CORUM) [PMID 12226669]; SNRPA (IntAct/CORUM) [PMID 12226669, 14681455, 26912367, 30765414, 30975767]; SNRPA1 (CORUM) [PMID 12226669]; SNRPB (IntAct/CORUM) [PMID 12226669, 14681455, 26912367, 30765414, 30975767].
PRPF4 is in a complex with SNRPB2 (CORUM) [PMID 12226669]; SNRPC (CORUM) [PMID 12226669]; SNRPD1 (IntAct/CORUM) [PMID 12226669, 14681455, 26912367, 30765414, 30975767]; SNRPD2 (IntAct/CORUM) [PMID 12226669, 14681455, 26912367, 30765414, 30975767]; SNRPD3 (IntAct/CORUM) [PMID 12226669, 14681455, 26912367, 30765414, 30975767]; SNRPE (IntAct/CORUM) [PMID 12226669, 14681455, 26912367, 30765414, 30975767]; SNRPF (IntAct/CORUM) [PMID 12226669, 14681455, 26912367, 30765414, 30975767]; SNRPG (IntAct/CORUM) [PMID 12226669, 14681455, 26912367, 30765414, 30975767]; SNU13 (IntAct/CORUM) [PMID 12226669, 14681455, 26912367, 30765414, 30975767]; SNW1 (CORUM) [PMID 12226669]; SPEN (CORUM) [PMID 12226669]; SRRM1 (CORUM) [PMID 12226669]; SRRM2 (CORUM) [PMID 12226669]; SRRT (CORUM) [PMID 12226669]; SRSF1 (CORUM) [PMID 12226669]; SRSF11 (CORUM) [PMID 12226669]; SRSF2 (CORUM) [PMID 12226669]; SRSF3 (CORUM) [PMID 12226669]; SRSF4 (CORUM) [PMID 12226669]; SRSF5 (CORUM) [PMID 12226669]; SRSF6 (CORUM) [PMID 12226669]; SRSF7 (CORUM) [PMID 12226669]; SRSF9 (CORUM) [PMID 12226669]; SYF2 (CORUM) [PMID 12226669]; TCERG1 (CORUM) [PMID 12226669].
PRPF4 is in a complex with TFIP11 (CORUM) [PMID 12226669]; THOC1 (CORUM) [PMID 12226669]; THOC2 (CORUM) [PMID 12226669]; THOC3 (CORUM) [PMID 12226669]; THOC5 (CORUM) [PMID 12226669]; THOC6 (CORUM) [PMID 12226669]; THOC7 (CORUM) [PMID 12226669]; TRA2B (CORUM) [PMID 12226669]; TRIR (CORUM) [PMID 12226669]; TXNL4A (IntAct/CORUM) [PMID 12226669, 14681455, 26912367, 30765414, 30975767]; U2AF1 (CORUM) [PMID 12226669]; U2AF2 (CORUM) [PMID 12226669]; U2SURP (CORUM) [PMID 12226669]; USP39 (IntAct/CORUM) [PMID 12226669, 14681455, 26912367, 30765414, 30975767]; VIRMA (CORUM) [PMID 12226669]; WBP11 (CORUM) [PMID 12226669]; WTAP (CORUM) [PMID 12226669]; XAB2 (CORUM) [PMID 12226669]; ZNF207 (CORUM) [PMID 12226669].